# membrane organization

Organism: Canis lupus familiaris
Source: Gene Ontology annotations
Aspect: biological process
Further genes annotated only to more specific terms: 433
Evidence codes: IBA biological aspect of ancestor; IEA electronic annotation

A process which results in the assembly, arrangement of constituent parts, or disassembly of a membrane. A membrane is a double layer of lipid molecules that encloses all cells, and, in eukaryotes, many organelles; may be a single or double lipid bilayer; also includes associated proteins.

Genes annotated directly: involved in, IEA (12):
SH3GLB2, BAIAP2L2, LOC487015, PITPNB, PITPNA, CCDC88A, SH3GLB1, HIP1R, TOR1AIP1, CLN3, LPCAT2, AGRN

Genes annotated directly: involved in, IBA (4):
- SAR1B (secretion associated Ras related GTPase 1B)
- SH3GL1 (SH3 domain containing GRB2 like 1, endophilin A2)
- MBP (myelin basic protein)
- SAR1A (secretion associated Ras related GTPase 1A)

Genes annotated directly: involved in, IBA; IEA (5):
FCHSD1, FCHSD2, LOC106557472, MTSS2, TMEM33

Identifier: GO:0061024
Synonyms: cellular membrane organisation; cellular membrane organization; membrane organisation
Parent terms: is a cellular component organization
Child terms with annotated genes: postsynaptic membrane organization (11); phospholipid transfer to membrane (3); vesicle budding from membrane (48); nuclear envelope organization (33); mitochondrial membrane organization (43); plasma membrane organization (84); membrane invagination (29); membrane disassembly (2); membrane raft organization (14); protein transport within lipid bilayer (1); T-tubule organization (3); neuronal ion channel clustering (5); synaptic vesicle membrane organization (15); protein insertion into membrane (42); membrane fusion (93); midbody abscission (14); membrane assembly (37); nuclear membrane organization (25); membrane fission (8); endoplasmic reticulum membrane organization (14); regulation of membrane lipid distribution (62); presynaptic membrane organization (4); lysosomal membrane organization (7); membrane tubulation (4); membrane bending (1); intermembrane lipid transfer (41)
